ZNF449 (zinc finger protein 449)
Homo sapiens, ChEA3 tissue library, ovary

Content: genes co-expressed with the factor in samples of this tissue

Co-expressed genes (300):
TMEM135, RPL7P10, SLC18A2, ZSCAN16, MGAT4EP, AC068533.7, HMGB1P31, RP1-128O3.5, RP11-378J18.6, KRT8P3, RALGPS2, RPL21P121, AC004837.3, PAICSP1, RP11-504G3.4, SSMEM1, CMB9-14B22.1, AC004004.2, CYCSP38, RP11-6B6.3, NOP56P3, RP5-1061H20.3, APOBEC1, RPS6P16, RP11-123C5.5,
TRIM60P17, PHGR1, GLYATL3, RP11-160N1.11, CHCHD2P5, COX6B1P3, AP000275.64, DEFA6, RP11-230C9.1, MTND4P11, RP11-552E4.3, AC024937.2, ATG4AP1, RP11-432I13.5, RP11-701B6.1, GPA33, RP11-68D16.1, DAMA-236L13.19, HMGB1P12, RP11-680G24.1, RP11-169D4.3, RP1-138B7.4, OR7D1P, EPS8L3, OR7D4,
PRMT5P1, RP4-682E18.1, RP11-43A1.1, RP11-535N6.2, RP11-626A5.2, CTD-2561J22.2, RP11-116B19.2, GAPDHP42, RPS15AP24, NT5DC1, RPL7P26, PPP2R3C, FRA10AC1, RP11-1099M24.8, ZNF971P, PLS1, RP11-807E13.2, MYO1A, PCDH8P1, RP11-111F5.6, AC004938.5, PRH1-PRR4, AIFM1P1, RP11-383G10.3, EIF4A2P4,
RPL7AP65, OLFM4, OR5AN1, CH17-248H7.3, LY6G6D, ADPRM, RPL30P4, PABPC5, UBE2V2P2, RP11-319C21.1, RP1-177A13.1, RP11-368M16.7, ALG3P1, HNRNPA1P19, RP5-961K14.2, GAPDHP67, RLIG1, AC006539.2, RP11-366L18.1, EIF4E2P2, ZNF624, SUMO2P3, APOOP4, ZNF816, PHB1P14,
ZNF18, RP13-177J6.4, PRH1, RP11-397J20.1, USP9YP4, ATP5MF-PTCD1, RP11-726G23.12, AC005077.5, PCOTH, RP11-317B17.3, CTD-2515H24.1, RP11-240E2.2, RFKP2, RSL24D1P4, RP1-49C23.1, TMEM238L, RPS27P29, PPIAP19, INSL3, AC009965.1, NPB, CCT5P1, DUX4L4, RPL21P103, RP13-580B18.1,
JRKL, RPS12P18, LGALS4, RP1-273G13.2, AC074121.4, RP11-27M5.1, PARP4P3, ZNF625-ZNF20, RP11-73B2.6, RP11-83M16.1, HNRNPA1P35, NACAP6, EBAG9P1, UQCRBP1, HSPE1P6, PEBP1P2, RP11-662B19.1, AC002075.4, RP11-87O11.1, XKR3, RPS7P12, FAM3D, SDAD1P1, RP11-34P13.16, RP11-156F23.2,
RP11-646E18.3, CTC-505O3.1, GSTT4, C8orf74, DDC, RP11-30L15.4, RPL23AP80, UBE2L4, RP11-252I14.1, DUX4L28, FDPSP4, KB-226F1.4, AC002310.10, RP11-419M24.1, NACAP5, GGNBP1, AC007064.22, RP11-679I18.4, RP11-64D22.1, RP11-158D2.1, SETP7, BOLA2P2, SFR1P1, SMIM24, SERGEF,
SLC19A4P, RP11-164A6.1, RP11-262M14.2, CBX5P1, CTA-326K9.1, OR4A11P, COX4I1P2, RP11-112N19.2, TAF9BP2, MORN4, RP1-308E4.1, SFTPA1, RP11-416L21.1, MIX23P5, RP11-216M21.9, RPLP2P1, RP11-336N8.2, RP11-445N18.3, RP11-546B8.5, ATOH7, KLHDC1, OR4N1P, CDX2, SLAMF9, RPL12P21,
CICP2, RP11-609L23.2, AC013262.1, MTCO1P42, SAP18P2, RPS9P1, THAP10, HNRNPA1P4, CDCA4P1, RP4-777O23.3, CYP2S1, ARL6IP1P3, HSPE1P27, RPL21P65, AC108059.4, AC093106.6, CAMKMT, RP11-719K4.3, RP11-259F16.3, PPARG, SFTPC, CTD-2224J9.8, ZC2HC1C, DPEP1, RP11-417N10.5,
C11orf40, EXD1, TPT1P14, RP11-734J24.1, HNRNPA3P1, PNRC2P1, RP11-179A10.2, RP1-7G5.5, RP11-329A14.1, STX19, RAD1P1, RPL12P36, VN2R3P, AC007041.2, MLH3, RPS15AP38, ZNF215, SERPINB13, EEF1A1P21, RP11-534L20.4, DDI2, EEF1E1-BLOC1S5, MCRIP2P1, RP5-849H19.2, COLEC10,
MFSD8, RP11-385J1.3, RP11-762H8.2, ALDH9A1, OR2V1, ARPC3P5, RP11-430C1.2, GMCL2, AC104634.3, ZAR1L, RP11-366M4.1, DNAJC19P8, HMGB1P9, TRMO, RAD21L1, NPIPB7, RP11-405A12.1, STARD6, RP11-255B23.1, OGFOD1P1, RP11-1212A22.7, VTI1BP2, PFN1P11, AC005086.2, RP11-26H16.1,
SETP1, NPM1P37, RNF212B, PDE8A, CD8B2, METTL25, TRBV5-6, CES2, HSPE1P2, RP11-341D18.5, RPS27P23, FAM238B, RPL23AP15, RPSAP9, KRT18P46, TXNP4, R3HDML, HNRNPDLP2, RP11-433O3.1, CXorf66, RP11-123N4.4, VRK1, RP11-407P18.1, RPL37P1, RP11-603K19.1
